Organism: Mus musculus
Source: Enrichr library MGI Mammalian Phenotype Level 4 2024
Set type: genes associated with a phenotype
Resource: http://www.informatics.jax.org/

Genes (38):
Arhgap21, Wdr1, Rb1, URAHP, Nfe2, Dido1, Stim1, Pros1, Rbm38, Sos1, Chd2, THUMPD3-AS1, Vasp, Flt3, Spred2, Bmal1, Vhl, Bcl2l1, Il6st, Abcg5, Il2rg, Myb, Myh9, Sirpa, Dcc,
Sh2b3, Inca1, Esr2, Crebbp, Ep300, Jak2, Hprt1, Gata1, Ncor2, Tcirg1, Rasa3, Kit, Agbl4

Gene list: Increased Megakaryocyte Cell Number MP:0008254
